biotinidase deficiency pathway
Homo sapiens, Rat Genome Database Pathway Ontology annotations

A late onset form of multiple carboxylase deficiency due to defects in the biotin recycling biotinidase enzyme.

Identifier: PW:0002254
Parent terms: is a multiple carboxylase deficiency pathway
Evidence codes: EXP inferred from experiment

Genes annotated directly (3):
- BTD (biotinidase): EXP from SMPDB
- HLCS (holocarboxylase synthetase): EXP from SMPDB
- SPCS1 (signal peptidase complex subunit 1): EXP from SMPDB
